Relations of Homo sapiens OAZ3 in MSigDB transcription factor motif sets, through Pathway Commons

OAZ3 has its expression controlled by ESR1; HNF1A; NFIL3.